Organism: Homo sapiens
Source: miEAA, miRBase Seed family mature

microRNAs (1):
- hsa-miR-6716-3p

microRNA set: CCGAACU
